# REPIN1 (replication initiator 1)

Organism: Homo sapiens
Source: ChEA3 tissue library, retina
Content: genes co-expressed with the factor in samples of this tissue

Co-expressed genes (300):
USP19, SNAP47, PUF60, ZBTB17, TUT1, ACADS, C8orf82, GPSM1, PTDSS2, ANAPC2, INTS5, TSSC4, THAP4, MAF1, BRAT1, RPS28, P4HTM, SSNA1, GTF2IRD1, JMJD4, LRRC14, ABCB8, RPS6KB2, AGAP3, SMPD2,
ALKBH4, PEX6, TAF6L, COX8A, CCDC71, YIF1A, NDUFV1, B4GALT7, ZNF282, MEPCE, LRP5, AC012314.1, AC012314.2, AC012314.3, AC012314.4, AC012314.5, AC012314.6, LRRC61, RPP25L, TARBP2, ZFPL1, MON1A, POLL, RPL18A, B3GALT6,
DHX30, ZNF672, CYB561D2, DCPS, KRABD3, DGAT1, TYSND1, DDX49, RP11-864I4.1, OBSL1, GAK, PHB2, THAP3, ZNF408, SLC2A8, EXOSC4, FASTK, TMEM115, ERI3, MRPS2, BRF1, WDR24, FARS2, TIGD5, EEFSEC,
GPANK1, SLC33A2, PHRF1, ECHDC3, NUDT22, TRPT1, DMAC1, GPAA1, OGFOD2, PWWP2B, RP11-104G3.2, THOP1, PPP1R26, RCC1L, JTB, TMEM129, RPS2P32, SCAP, ZFTRAF1, TRMT2A, PRMT7, CACFD1, GALK1, GSTP1, ACAD9,
MIB2, NAXE, RPL29, GPT, SF3B5, CCDC74A, MCRIP2, IRF7, FBXW9, SCRIB, ENDOG, POR, ADAM15, FMC1, TMEM240, DPP7, CHID1, RNH1, RNF40, GRHPR, PIGQ, UQCC5, ASPSCR1, MIGA2, MCRS1,
GPS1, USP20, GTF3C5, LAMTOR4, FIS1, ARHGEF10L, C1orf56, URM1, PSEN2, MRPS18A, VPS51, LRRC56, SHARPIN, GORASP1, PMF1, PALD1, H2AC25, PHPT1, UBXN6, CTDSP1, APH1A, CNPY3, COMMD5, AGTRAP, SPOUT1,
AKR7A2, UBXN1, GPX1, ALDH4A1, FBXW5, UCK1, MOGS, SCYL1, ATG2A, DPM2, TP53I13, SLC4A2, POLD2, AP5Z1, TMEM161A, C12orf57, TMEM223, LRP3, MYG1, ELOB, PLCD1, NLRX1, NEURL2, HGH1, SLC25A10,
ACAD10, RUSF1, RITA1, IL17RC, FIBP, PEX11G, RHBDD3, FUOM, C2CD4D, AMIGO3, BRF2, ZBED10P, ATP13A1, TPRA1, COPE, DEAF1, TMEM147, NADK, MRPL38, AMBRA1, HDDC3, MMS19, TSC22D4, SLC26A1, PGLS,
PLXNB1, GLI4, INTS11, TMEM101, BBLN, STK11IP, TIMM8B, ARAP1, VPS18, ARFGAP2, AGBL5, ALDH3B1, PSMB4, CHCHD6, TEX264, HYAL3, CCDC51, HIGD2A, TMEM120A, TREX1, RTN4R, RCCD1, SMIM1, B4GALT3, HDAC11,
LMAN2, ISOC2, ZNF444P1, HACL2, LARS2, DNAJC4, INTS9, POMGNT2, COQ4, PAOX, TSEN34, FARSA, HEXIM2, DIPK1B, RPS28P7, ABHD14A-ACY1, SEMA3B, PARS2, HSF1, WDR81, DGCR6L, NSMF, COQ8B, TMUB1, SPNS1,
NCKAP5L, PEX10, AP4M1, BAIAP2, KATNB1, NT5DC2, SPNS3, JMJD8, RPLP1, NR1H3, B3GAT3, ZNF513, RPRM, TM7SF2, MTSS2, THAP7, NAPRT, SARS2, METRNL, SCAMP3, ABHD14B, ARRDC1, PAK4, CYC1, PTRHD1,
ESPNL, ALG3, CD320, PPP1R16A, ROR2, ANAPC11, TPRN, C9orf50, RGS14, GBGT1, NAIF1, SPPL2B, NOA1, NDUFB4, ERF, ECI1, ATRAID, DUS3L, NISCH, SKIC2, MAEA, ACY1, PTGES2, ASB6, URAHP
